WP306 Focal Adhesion
Homo sapiens, miEAA, miRWalk Pathways mature

microRNAs (234):
hsa-miR-342-3p, hsa-let-7b-5p, hsa-miR-376a-3p, hsa-miR-542-5p, hsa-miR-96-5p, hsa-miR-34c-5p, hsa-miR-181c-5p, hsa-miR-449a, hsa-miR-760, hsa-miR-661, hsa-miR-141-3p, hsa-miR-519a-3p, hsa-miR-107, hsa-miR-145-5p, hsa-miR-378a-3p, hsa-miR-125b-5p, hsa-miR-302a-3p, hsa-miR-519d-3p, hsa-miR-196b-5p, hsa-miR-324-3p, hsa-let-7f-5p, hsa-miR-27a-3p, hsa-miR-559, hsa-miR-155-5p, hsa-miR-31-5p,
hsa-miR-455-3p, hsa-miR-877-5p, hsa-miR-34b-5p, hsa-miR-326, hsa-miR-185-5p, hsa-miR-146b-5p, hsa-miR-503-5p, hsa-miR-26b-5p, hsa-miR-302b-3p, hsa-miR-337-3p, hsa-miR-31-3p, hsa-miR-205-5p, hsa-miR-766-3p, hsa-let-7b, hsa-miR-769-5p, hsa-miR-30c-5p, hsa-miR-148a-3p, hsa-let-7e-5p, hsa-miR-130a-3p, hsa-miR-191-5p, hsa-miR-153-3p, hsa-miR-93-5p, hsa-miR-542-3p, hsa-let-7d-5p, hsa-mir-31,
hsa-miR-144-3p, hsa-miR-19a-3p, hsa-miR-1307-3p, hsa-let-7g-5p, hsa-miR-132-3p, hsa-miR-139-5p, hsa-miR-652-3p, hsa-miR-206, hsa-miR-608, hsa-miR-32-5p, hsa-miR-124-3p, hsa-miR-21-5p, hsa-miR-149-5p, hsa-miR-204-5p, hsa-miR-302c-3p, hsa-miR-296-3p, hsa-miR-1229-3p, hsa-miR-126-3p, hsa-miR-302d-3p, hsa-miR-24-3p, hsa-miR-339-5p, hsa-miR-330-3p, hsa-miR-216a-5p, hsa-miR-93-3p, hsa-miR-106b-5p,
hsa-miR-335-5p, hsa-miR-138-5p, hsa-miR-186-5p, hsa-miR-340-5p, hsa-miR-330-5p, hsa-miR-222-3p, hsa-miR-1227-3p, hsa-miR-125a-5p, hsa-miR-106b-3p, hsa-miR-15b-5p, hsa-miR-133a-3p, hsa-miR-122-5p, hsa-miR-181d-5p, hsa-miR-421, hsa-miR-376c-3p, hsa-miR-16-1-3p, hsa-miR-324-5p, hsa-miR-644a, hsa-miR-338-3p, hsa-miR-27b-3p, hsa-miR-101-3p, hsa-miR-192-5p, hsa-miR-149-3p, hsa-miR-106a-5p, hsa-miR-23b-3p,
hsa-miR-3176, hsa-miR-877-3p, hsa-mir-106a, hsa-miR-92a-3p, hsa-miR-200b-3p, hsa-miR-433-3p, hsa-miR-29b-3p, hsa-miR-744-5p, hsa-miR-218-5p, hsa-miR-223-3p, hsa-miR-140-3p, hsa-miR-129-1-3p, hsa-miR-199a-5p, hsa-miR-133b, hsa-miR-146b-3p, hsa-miR-383-5p, hsa-miR-320b, hsa-miR-584-5p, hsa-miR-221-3p, hsa-miR-214-3p, hsa-miR-195-5p, hsa-miR-625-5p, hsa-miR-16-5p, hsa-miR-28-5p, hsa-miR-135b-5p,
hsa-miR-20a-5p, hsa-miR-183-5p, hsa-miR-320a-3p, hsa-miR-365a-3p, hsa-miR-99b-3p, hsa-miR-1226-3p, hsa-miR-199a-3p, hsa-miR-3928-3p, hsa-miR-137-3p, hsa-miR-361-5p, hsa-miR-301b-3p, hsa-miR-34b-3p, hsa-miR-1303, hsa-miR-199b-5p, hsa-miR-34a-5p, hsa-miR-197-3p, hsa-miR-196a-5p, hsa-miR-130b-5p, hsa-miR-19b-3p, hsa-miR-3615, hsa-miR-142-3p, hsa-miR-224-5p, hsa-miR-182-5p, hsa-miR-100-5p, hsa-miR-99a-5p,
hsa-miR-23a-3p, hsa-miR-99b-5p, hsa-miR-136-5p, hsa-miR-299-5p, hsa-miR-296-5p, hsa-miR-7-5p, hsa-miR-630, hsa-miR-128-3p, hsa-miR-1910-5p, hsa-miR-548d-3p, hsa-miR-708-5p, hsa-miR-92b-3p, hsa-miR-18a-5p, hsa-let-7c-5p, hsa-miR-19b-1-5p, hsa-miR-500a-3p, hsa-miR-30c-2-3p, hsa-miR-26a-5p, hsa-miR-181b-5p, hsa-mir-106b, hsa-miR-9-5p, hsa-miR-181a-5p, hsa-miR-1260b, hsa-miR-10b-5p, hsa-let-7a-5p,
hsa-miR-377-3p, hsa-miR-494-3p, hsa-miR-33a-5p, hsa-miR-423-3p, hsa-miR-29a-3p, hsa-miR-449b-5p, hsa-miR-429, hsa-miR-184, hsa-miR-18a-3p, hsa-miR-146a-5p, hsa-miR-615-3p, hsa-miR-1-3p, hsa-miR-98-5p, hsa-miR-194-5p, hsa-miR-424-5p, hsa-miR-610, hsa-miR-518b, hsa-miR-935, hsa-miR-217-5p, hsa-miR-423-5p, hsa-miR-9-3p, hsa-miR-200a-3p, hsa-miR-140-5p, hsa-miR-193b-3p, hsa-miR-17-5p,
hsa-miR-484, hsa-miR-769-3p, hsa-miR-25-3p, hsa-miR-15a-5p, hsa-miR-301a-3p, hsa-miR-200c-3p, hsa-miR-520b-3p, hsa-miR-22-3p, hsa-miR-519c-3p, hsa-miR-497-5p, hsa-miR-103a-3p, hsa-miR-451a, hsa-miR-193a-3p, hsa-miR-30a-5p, hsa-miR-375-3p, hsa-miR-30a-3p, hsa-miR-10a-5p, hsa-miR-143-3p, hsa-miR-1180-3p, hsa-miR-1301-3p, hsa-miR-29c-3p, hsa-miR-1295a, hsa-miR-1296-5p, hsa-miR-374b-5p, hsa-miR-24-2-5p,
hsa-miR-331-3p, hsa-miR-425-5p, hsa-miR-215-5p, hsa-miR-320c, hsa-miR-562, hsa-miR-152-3p, hsa-miR-30b-5p, hsa-miR-148b-3p, hsa-miR-378a-5p
